primary
Homo sapiens, Harmonizome dataset GeneRIF Biological Term Annotations

Set type: biological term
Association: gene-biological term associations from literature-supported statements describing functions of genes
Measurement: association by literature curation

Genes (2192):
DAZAP1, NDRG1, PRSS3, ABCC1, FABP6, MECP2, CCL3, NEWENTRY, ATR, HTRA2, PVALB, NFE2, FANCF, ERBB3, SLC7A5, TRPM5, HSPE1, CBY1, CCR3, KLRB1, DMC1, FTL, ANPEP, LPL, COPS5,
BHLHE40, IL15, HLA-DRB1, EPOR, ING4, CSF1, CCDC88C, RSAD2, TTF1, ADIPOR2, HDGF, VIM, CREB3L1, IFNL1, DDR2, CXCL5, DNAAF11, COL8A1, KIF1A, DLX4, MSX2, MAP2K1, FKBP1B, ABCC3, TNXB,
ANTXR1, SPTAN1, SIGMAR1, GNB3, OGA, MIR34B, LCK, SHH, RAF1, FOLH1, FYN, CLEC2B, MT-ND4, DPYSL2, UBE2C, MAGEC2, ELANE, APOA1, ALB, ARMC5, GRHL3, ADIPOR1, TNF, NR2E1, PKM,
FCGR2A, CYP1B1, KCNN3, HLA-DQA1, CHGA, RUNX3, FGFR3, PAEP, CPB2, EIF2AK2, IQSEC1, MYH7, ACKR1, EFHC1, PTPN11, BCL11A, TRAF1, ADAR, FANCG, SP1, LHCGR, APP, GAS6, EZH2, LDHA,
TNFRSF10C, ARAP1, HOXA9, NUS1, ATF2, TET2, CRYGD, SCN5A, CCL20, CD70, NOX4, MIA, STIM2, CLN3, RASSF5, CCR4, CCNA1, IL12A, GRIN2B, LSM14A, MIR199A2, CTSE, STOML2, KCNMA1, GABRB3,
ATF3, CD226, WEE1, CD55, OAS2, TIA1, MGLL, ORAI1, TBK1, MKI67, TACSTD2, SCGB2A2, PLIN1, YAP1, PTK6, RYR1, KAT2B, IL6ST, SSX2, OASL, TRPC1, OLIG2, DKK1, HRAS, NFKBIE,
DUX4L1, SSTR2, ENAH, IL18, GSTT1, TRPV2, SLC6A2, TNFAIP3, EPHB2, INPP5E, NPPB, PPARG, F3, LGALS3BP, SLC3A1, CDK5RAP2, BANK1, EPAS1, IFNLR1, CYP1A2, NRP1, SIGIRR, NTF4, RGS2, SYNPO,
CD74, FIP1L1, IL10RA, HYAL2, HTT, MMP3, FLT3LG, IKBKB, HNF1A, MT-ND5, BDKRB2, FCRL3, KRAS, WRN, FAP, BRAF, MBD2, ZRANB2, DGCR8, PTPN6, CARD11, KRT18, SLC1A5, ASGR2, EML4,
FOXM1, E2F5, OSTM1, DOCK8, PDE8B, LMAN1, CACNA1A, CGB3, SORT1, RNF20, SPI1, JUNB, INSM1, PLP1, CD59, BMP6, NEFM, SPHK2, ARHGAP29, CD8A, ULBP1, CST3, LEP, IL33, ENC1,
NFE2L2, SNAI1, AURKB, DEAF1, BAG3, CCDC7, KCNQ1, SOD1, PHF20, ISG15, TGFB2, CXCL6, PTTG1IP, NR2C2, HOTAIR, GNAQ, MAP3K1, LOX, MBL2, IL9R, PTCH1, KIR3DL1, ARHGEF25, LRRN4, AKR1B10,
SLC10A2, RUNX1, NR1I3, WWOX, COQ2, MIR151A, IRF6, CCNK, SELL, MIR424, ATP5F1A, MIR143, TIAM1, IGH, PTPRC, INHBB, TYK2, MGMT, HPGD, CHI3L1, TOX2, CX3CR1, GDF2, TRAF4, MSH6,
IL21, NPR3, STAT4, IRF8, SLC3A2, TNS4, AMPD3, NFKBIA, MTA2, PLEKHB1, FOS, PIK3CG, HMG20B, C3, CTCF, GDF15, INPPL1, CRABP2, AFAP1, PRNP, CDC73, CACNA2D1, CYP19A1, MAGI3, CCL26,
SP110, FCGRT, CD9, MIR155, MMP11, CHUK, ANGPTL4, ZNF639, SLC31A1, PYCARD, IL31RA, RPSA, SGCA, VCP, PROM1, CLDN4, ATOH7, LIN9, ARRB1, ATP1A3, VKORC1, DRD5, CCL21, TOMM40, ANXA5,
TNPO1, PRKDC, LTA, ADGRF3, MCM6, IL17F, OSMR, RPGR, ANXA2, ORAI2, PABPC1, TBC1D3, PTEN, ASGR1, ENG, FGF19, CXCR3, NANOS3, MMP13, EPHX1, MPL, PAK6, FCGR2B, NR1I2, NFKB2,
CDK1, PRLR, SPP1, NEFH, CDH2, SELE, CASR, GRN, HMGA1, GPX3, RELN, CERS1, LAMA5, CCL22, TRPC6, ASB10, ING1, PPARD, IL17D, UCHL1, MED12, SLC10A1, AGER, EDN2, BMP4,
IGFBP7, LOXL1, SEMA3A, LAPTM4B, DAXX, PSMB9, FUT5, SPRY4, CSNK2A1, MIR34C, TRIM21, ELAC2, HSPA4, IGF2BP3, CD14, RACK1, EPCAM, AGFG1, SCUBE1, SCD, SLC11A1, POMC, VWA2, INPP5D, CCL27,
ANXA10, MIR152, SEMG1, MIR222, TRPV1, MIR184, TMEFF2, PMM2, MAPK7, NUMB, BMPR1B, MMP7, ST7, LARP7, SQSTM1, TRPC4, ARHGEF7, RRM1, DNMT3B, DSG3, AMHR2, ERVFRD-1, TNFRSF1B, CRMP1, TACR3,
CHP2, PLK1, GJA1, IRF3, CPNE1, DYNLT1, AKR1C3, ALKBH1, GNAL, CCNT1, ELN, CKAP4, CD44, MACC1, VAV3, MIR192, CUBN, IRAK4, MFHAS1, ADAMTS1, NME1, HLA-DQB1, PRKACA, OPTN, MYLIP,
APC, TCF4, SRP19, DDAH1, BIRC5, ACE, POLG, HRK, MIR552, SLCO2A1, HSD3B2, TLR5, INS, OCRL, IFNG, SOX9, PYY, COCH, ERG, CALCA, IL31, SLC29A1, FHIT, SCO2, ESRRG,
HNRNPH1, KLF17, COL6A1, BECN1, SUFU, NOS2, NTRK2, MLANA, MAPK8, CD96, STAT5A, DHCR24, PELO, CFHR1, MCL1, SET, TAC1, IL27, TACR2, IFNB1, C4BPA, TRAPPC2, ETS2, CCNB1, PRDM1,
IL1B, IBSP, PMCH, ANGPT1, ELAVL1, HNF1A-AS1, FCAR, SIRT3, CD34, GNA11, MIR146A, BSG, CBLB, GHR, SIGLEC1, JAK3, CD276, DDX5, PLA2G7, ZAP70, MTA1, NRF1, PCNA, POLL, UNC13D,
PMEPA1, CRHBP, CAV2, UGT1A7, SFTPD, STAT1, SLC22A1, BCL6, ITGAM, MIR92B, KLK3, AGO1, KCNJ2, MAFB, DLAT, DEK, LRP8, MMP21, SLC2A9, ANGPTL3, IFN1@, HPSE, BRK1, CPSF6, ITGA4,
USP11, TFF3, HOPX, NSUN2, TERF2, IGFBP2, NOX5, EPM2A, TSPAN12, USP7, VHL, EXOC5, CA2, CYP3A4, TP53, PREP, BARD1, TFDP3, MMP14, CCL17, RBFOX1, NAMPT, MAPK3, CNTF, KRT15,
HIVEP3, PAX8, FNDC3B, JAM3, ABCB4, MIR138-2, C3AR1, PTPN1, MYC, EMP3, SYN1, H3C4, AICDA, UMOD, EPHA2, RHOA, DROSHA, FBXW7, SCX, VTCN1, PITX2, IL6R, GPR26, INSR, PRC1,
SREBF2, FGA, SMPD1, S100A4, CXADR, TXNDC5, IL7R, PLA2G4A, ITGA3, MIR30E, KIF14, CD200R1, P2RY8, ALPP, ITGB1, HDAC1, MT-TL1, ACKR3, PELP1, DCK, GSTP1, CREB1, KRT5, IGBP1, PARP1,
NKX3-1, CASP7, GPBAR1, ALK, AKT2, FAM167A, HLA-C, DBT, MME, FMOD, SERPINB7, PRKCZ, IL1A, FLT4, PECAM1, SORBS2, MMP10, NPHS2, SAFB, SIRT1, ITGA1, NKX2-5, PLAT, AGXT, PPP1R2C,
ATP5F1B, CCR7, STMN1, TRPV4, TMCO1, IL3, NOTCH2, CCND3, CRP, ROCK1, KCNK3, KLK1, TAL1, AGO2, YBX1, CDH1, CEACAM1, CSNK1E, NPPA, CDC37, INS-IGF2, HBB, WNT5A, CDH17, TYMP,
AMFR, CRYGC, KCNH2, CDH3, CD86, IL7, CYP46A1, PGK1, REN, CEMP1, PCK2, ANGPT2, F2RL3, ITGAV, TKTL1, LILRB2, IGF1, STAT6, HFM1, CTNND1, SOCS2, NOG, TDRD1, CMBL, PROK1,
VEGFA, MUM1, CYP24A1, SDC1, DAB1, PGM3, POU5F1, MIR199A1, MIR215, PRAME, FBLN5, FGF10, GNAS, NR3C1, MYH1, FGF2, STING1, SAFB2, BDNF, CRTC1, NAGS, DPYD, AGAP2, PDHX, BPIFA1,
GPR35, GSTM1, TRAF3, PTPN3, OPA1, FSHB, ERBB4, IL2RB, ERI1, LOXL2, MYOD1, UGT2B7, DISC1, TNIP1, PTTG1, SOX5, MIR221, MIR31, LUM, ADAM10, CHD5, AVP, PRKACG, LCN2, S1PR3,
ACTN3, TERT, HTR1B, ESR2, ITGA5, EIF4ENIF1, CDK5, BAIAP2, DSPP, PTHLH, HPX, SERPINA3, GGCT, CLEC16A, PDK2, SMC4, ATP2A1, SKP2, MALAT1, SHMT1, EGR1, TFAP4, SLC12A3, GRIA3, BCL2,
GFER, ODAD2, NOTCH3, GAB1, HMGB1, MT-ATP6, REG1A, CYP11A1, AXL, EPB41L3, ATF4, PIK3CA, TNFRSF8, STXBP2, SLC5A1, FLT3, MIRLET7A1, CTTN, MITF, FGFR1, NDN, TIE1, RXRA, PCA3, ATMIN,
TPP1, IL1RN, PLXNC1, THBD, PTPRU, CD244, PTH1R, FCER2, BBS10, DDX11, TBC1D15, ABCG2, GPC3, SLC4A2, DCD, FMO3, NME8, COL6A3, LEF1, CALCRL, CYP2C9, MT1F, LRRK2, ERVW-1, GATA2,
NES, CTNNBIP1, BBS12, JUN, F2R, MLYCD, NRG1, RIGI, MMP1, ABCB11, IGF2, PLEKHA7, ITGB2, ERO1A, STAT3, SOCS3, PTK2, MCM2, PDPN, LGR5, IL2, MIR200B, ERCC6, CALCR, RPS6,
S100A8, IFNA1, WNT7A, MT-ND1, SYCE1, PAK2, BLVRA, RNASE3, RASSF10, GRHPR, SSTR1, NR1H2, RAC2, NOL3, CDC25A, FGB, F7, BEX2, ZNF366, PIP5K1A, SMAD7, SMPD2, MMP8, MCAM, SLC26A6,
VAPB, PTPRN, LIMD1, DNM1, TES, ALCAM, DVL2, SLC7A11, HSPB1, MECOM, TPM1, SLC22A3, MBOAT4, NTM, PLAC1, AFP, DMD, CACNA1G, KPNA2, CCNC, FOXP3, FGF23, SOX17, EPHA7, FGF1,
PROX1, CFLAR, PTGER3, EGF, CTSG, DAPK1, RASSF1, F2, PLIN3, LGALS7, PDX1, GABRA1, IL4I1, APOBEC3G, UPK3B, PLA2R1, BRCA1, SERPINC1, DNAH5, AR, MARCKS, MIR182, CNR1, PLAU, KISS1R,
HYAL1, GLTP, GATA4, DEFA3, MIR18A, CSPG4, CRIPTO, S1PR5, COL2A1, DDR1, PSEN2, STK4, TMEM67, CHIT1, GNLY, CISD1, RUNX1T1, CTSK, KRT75, NANOGP8, NPHP1, MAP4K3, BST2, HSPA1B, CYP11B2,
PAX6, AHR, UQCRC2, AGRN, GHRHR, MTDH, COL8A2, PDE8A, CPAP, GALNT13, MIR148A, POTED, HDAC11, TNNI2, SSRP1, UGT1A10, S100A11, PLIN2, CX3CL1, FOXP2, TCF3, THBS1, COP1, CEACAM5, IGFBP4,
TEK, KCNRG, CBL, CCN4, MLX, CRAT, ETV6, AMPD1, ZNF384, MID1, MAP4K2, FOXC2, NRAS, RYR2, NRG2, MAPK1, F13A1, DDX4, MCFD2, TRAF2, CTRC, CD28, FOXP1, CLDN11, XPO5,
MCM7, CCNE1, TNFSF4, SRF, PRF1, CD200, VDR, SLCO1B3, KRT7, IRS1, FOXA1, GCK, NOS3, CCNE2, PIK3R1, CYP51A1, TNFSF12, USP21, MIR122, ASCL1, CEBPB, TOP2A, GHRL, SPDEF, SLC12A2,
GP6, CXCR5, SELPLG, DMBT1, CHRM3, CBX3, FSCN1, TM7SF2, CDKN1C, IKZF3, OPRM1, SMARCA4, MIR106B, PDCD1, TNFRSF10A, RAB8A, SEMA3F, NEFL, CD4, NCR3, ITGA2B, GRIN2A, NKX2-2, SIGLEC7, CIZ1,
ZEB2, HOXA1, GABRG2, CXCL13, TBC1D3F, TNFSF15, FUT2, CTAG1B, CDKN1A, ST18, CAV1, PCMTD1, ARRB2, TLR7, MIR16-1, TLN2, IGF1R, SLPI, IGFBP3, S100P, ENPP1, ERBIN, PVR, HFE, SERPINB9,
ADAMTS13, TNFSF11, TUBB4A, EIF4EBP1, CEP135, LEPR, NOS1, PIK3CB, ADRB1, PALB2, SNCG, HIF1A, AVPR2, CCR2, RBL2, CYP3A5, KCNJ8, DDX1, F2RL1, ADA, CD8B, DCC, SLC22A12, SS18L1, FUS,
CDKN2B, OXTR, NPTX2, AKR1B1, CGA, DUSP23, PROKR1, CMA1, DNAL1, WNT8B, ITGB4, RAG1, SCGB1A1, DLD, CCR6, DDB2, BAK1, CD40, GLRX3, ASPM, MFN2, COMP, ALPL, FGFR4, TRIM22,
FOXE3, HSPD1, RFX3, IL13, PML, RAC1, PSMB8, TIMP3, XRCC1, SREBF1, COL11A1, PMS2, KLF4, FGG, MIR195, BAX, PAK4, ATG12, AURKA, CD3D, MSLN, NQO1, ICAM3, HAVCR1, IGF2R,
F5, SOST, RNF128, PPARA, KIF7, AQP3, KDR, H2AX, CXCR2, AKT1, EFNA4, CD209, NPHS1, MIR760, MUC2, APLNR, TGFBR2, PRKD1, MAD2L1, CYP7A1, RARB, HNRNPA2B1, B2M, MTHFR, TBXA2R,
CCL8, TIRAP, BCL2L1, EDN1, TNFSF14, GP1BA, MMP2, GLI1, WFDC1, PLA2G1B, SH3BP2, DEFA1, FANCA, LGALS1, CD47, SFRP5, APOBEC3F, PPIA, KRT14, APOB, MILR1, RUBCNL, AQP2, IKZF2, IDH2,
KCNC4, PIN1, SLC23A2, CCL2, ABCE1, MIR218-1, CASP8, DRD2, HSD11B2, CFB, IKZF1, CRKL, ATP2B3, FCGR3A, TMEM97, SIRT6, ABCC5, GFI1, RNASEL, TMPRSS2, CDKN1B, UGT1A8, CEBPA, GLCE, MTOR,
FOXO3, DRD1, BCR, TNFRSF12A, TYR, SMO, CASP1, RPS14, HNRNPA1, PSAP, LIN28A, NOTCH1, BRD4, CDC6, DPEP1, SIAH2, TRAP1, IRAK1, CD5, DNAH1, PTPRO, PADI2, HGF, ARID1A, MIR145,
NKIRAS1, NKX2-1, RB1, CADM1, RECQL4, HOXB7, TLR4, HACE1, FXYD5, HOXC13, GNAI1, PTPRG, INSL3, SFN, CFH, P2RX3, NCAM1, AQP4, SULT1A1, FPR2, ITGB5, BTG2, TGFB1, GH1, PALLD,
EDN3, HHIP, PTGER2, WDR36, ST3GAL4, LIN28B, FLI1, CDK9, RSPH1, BCAS2, MIR26A1, ADAMTS8, PEBP1, PKHD1, GPR183, ATOX1, CAMP, TNFRSF17, ICAM1, VEGFD, LY96, TNFRSF13B, CLDN1, RHOC, MEP1A,
XPA, USP6, BMP1, NCOA2, IAPP, IL4, PRKN, IL18BP, ID1, ABCC4, TSHR, TYMS, MERTK, S100A6, ONECUT1, GRK2, TG, SLC23A1, ANXA1, LTBP2, MC2R, ODAD1, CCR5, SLC39A1, TRG,
F8, LMNA, MIR21, CEP192, DAOA, BRCA2, TSC1, MIR409, AIM2, DNAI1, SERPINB3, CYP17A1, KIFC1, SLC13A5, RSPO2, CDC34, CSF2, CTNNB1, DNAH8, MLH1, MIR132, GLB1, TTC21B, SERPINE1, LDLR,
IFIH1, MIR155HG, PIK3R2, SMAD4, PTP4A3, CYLD, CAMK1D, BMPR2, MEN1, IQCB1, CD81, ERCC1, SLC15A2, MCM3, TNFRSF6B, SLC20A2, SLC26A4, MYBL2, EPO, ZEB1, FUT3, SLC17A6, CDK12, SLC12A6, TNFRSF11B,
XPC, ABCG1, ENOX1, NLRP3, ATP1A1, ZCCHC12, SPINK1, PPP2R1A, GCM2, DNAH11, MTR, TNFRSF10B, IL17A, WT1, NR0B1, CALB2, RASL11B, CRYBG1, BMP2, FANCD2, EPHA5, MAGEC1, GRK3, ITGA2, E2F1,
TEAD1, ACAD11, HSPA1A, PTGER4, CYP2D6, EDNRB, NTRK3, GMNN, PLOD2, ADM, HLA-G, KIT, MAML1, BCAR1, IL1R1, RIPK3, SAMD8, PRKAB1, ELMO1, RAB14, TRPS1, MAP2K2, OSBP, PON1, CDK6,
SOCS1, ALS2, POSTN, CETP, NAT2, IL23A, SDC4, PODXL, ATP6V1B1, MAP3K8, ARIH2, MAPK14, HNRNPF, SOCS6, FGFRL1, NEU1, MDM2, CCN3, TK1, CD3G, COL6A2, MX1, DYT17, TASP1, ANK1,
PPP1R2, KCNQ2, MIF, EIF3E, AGTR2, KL, SNCA, NBN, KLK11, BBC3, KCNJ14, IRAK3, CLDN10, PRKCB, MAP2K3, IGF2BP2, UNG, MIR10B, NEK2, MIRLET7A3, CHEK2, EXOC6B, TARDBP, IL23R, KLRK1,
DAG1, TACR1, GAST, GJD3, ACTN2, FKBP4, PTGS2, ITGA6, PTMA, MUTYH, VSNL1, CYP2C19, IFNGR1, GPX1, GZMB, HIP1R, CGB7, MYL3, MYH2, CYP21A2, MPO, CD27, TRAF6, TSPY1, PCSK9,
INHA, HSPA5, H1-1, CXCL12, APOBEC3C, RUNX2, TOR1A, RASA1, LGALS3, KIDINS220, ERRFI1, TP63, TLR8, NAT1, CTNNA1, PIP, BLK, LOXL3, CD19, FAS, IDH1, MYCN, HNRNPK, GADD45A, TMPO,
KISS1, ERLIN2, CTLA4, SLC29A4, CANT1, CAPN3, IGFBP1, SPAST, HAMP, TRPM8, EBAG9, FN1, MALT1, TPO, MEFV, IGF2BP1, S1PR1, NFE2L3, GPRC6A, KCNJ5, CSF1R, EFEMP1, HLA-DPB1, TLN1, KCNJ4,
CD82, GJC2, PKD1, P2RX7, JAG1, TRPV6, GSTM3, KCNJ12, KLF6, MST1, TBX21, PPP4R1, CYP1A1, FFAR3, SLC16A1, HTR4, EZR, EGFR, MAP2K6, CCL18, PSEN1, PRMT5, DRD4, STARD3, LCT,
CASP3, APEX1, PLA2G3, HNF4A, SOX2, GADD45GIP1, LRP5, IL32, OPRL1, AREG, JAK2, ATP6V0A4, TNC, ICOS, NFKB1, KCNK2, MIR497, IGFALS, TWIST1, HMGA2, PBX1, PDGFB, BCL3, AMH, AK1,
RPS19, FGF21, ODAD3, MAGEA4, ECE1, BMI1, OSCAR, TP73, FGF18, CCL16, MSH2, CHAF1A, NDRG2, BUB1, VEGFC, PDGFRA, SLC1A2, DLX5, HLA-B, IL10, TCF7L2, TAP1, CYP11B1, ANXA13, CSF3,
P2RY2, ANO3, DNAH7, EDNRA, PRDX2, MIR20B, CDCP1, SP3, CTSD, STAT5B, FBN1, CDA, GMDS, DSC3, HMOX1, KCNH1, SALL4, IFNL3, OFD1, SLC2A1, MIR138-1, KMT2A, SLC39A3, MLXIP, CXCL11,
SLC4A4, AK7, SIAE, PAPPA, SFRP1, NTRK1, ORAI3, ITGB3, MRTFA, IGHE, PTH, PCGF2, HDAC2, ABCB1, MYOC, RAB5A, ASF1B, GBA1, GCM1, IL24, TSLP, CFTR, ADAM12, MAGEA3, TCN2,
ACKR2, CXCL1, RAB6C, SLC4A10, CTSS, KRT20, MUC16, FOXC1, PAX2, SLCO1B1, BID, CCN2, HOGA1, FGFR2, ARF6, DNMT3A, SCNN1A, MAPT, APOC1, FANCC, KIF6, EPS8, DNAI2, GLC1C, BTK,
KLF5, FUT6, KMT2C, MIR504, MAOA, GATA6, RO60, TIMM10, GCG, COL18A1, SCNN1B, DBNL, TP53BP1, MFRP, RXFP2, FXN, NAPSA, HSP90AA1, SDHB, ABCC2, NPM1, MUC5AC, RBPJ, PTPN22, CACNA1D,
LGMN, ITPR3, XCL2, CHRM1, MYD88, TCL1A, CDH11, LGALS13, CLMB, THAP1, AHSG, WFDC2, CXCL10, TRIM5, MKS1, ACTA2, SMARCB1, BGLAP, MLF1, PDGFRB, MIR592, CRH, MAGED2, MIR34A, MICAL3,
CDKAL1, PNPLA2, DNAAF19, DCDC2, SMAD3, MIR137, COL1A2, TNFRSF4, DPAGT1, THY1, POLR2A, MUC4, FOXO1, ODF2, HLA-DRB4, FLT1, APOH, RET, ST13, STXBP3, ATOH1, TNNI3, AHRR, SCARA3, DNMT1,
JAK1, NPRL2, MUC5B, LYN, IRS4, FDCSP, VWF, GPC1, CXCR4, OGG1, MT-TA, DCUN1D1, DEFA5, DICER1, FUCA1, SH2B3, ST2, SPARC, TPK1, PTX3, SPHK1, P2RY6, DBH, TNFSF10, IDO1,
POU2F1, FIG4, MST1R, UGT1A1, AZU1, FSHR, SOX4, DMPK, CDKN2B-AS1, KLF1, EWSR1, MC1R, MAP3K7, TLR3, TNFRSF1A, PKP2, RPRM, GOT1, NCOA3, S100A2, RAG2, BPTF, PRTN3, MCPH1, SDHAF2,
AIP, PDK3, TNFRSF13C, PGR, ITGAL, CCL4, SLC5A8, BRMS1, CRYAB, SRC, IL13RA2, KHDRBS3, MAML2, SLAMF7, ADIPOQ, VWA1, CSMD1, TUBB3, GP1BB, CXCL8, ARHGEF6, L1CAM, PPARGC1A, CITED4, FNBP4,
HBA1, CEP164, GLC3C, CEACAM6, CSPP1, CARD9, PCM1, REL, KRT8, ERBB2, C5, CTDSPL, MIR506, PKD2, ERCC2, ITGA9, FOXA2, PSMB1, TRD, DLEC1, YWHAG, CHEK1, S100A9, CD151, PA2G4,
STAT2, PLAUR, BCL2L11, TRPV5, MT-ND6, TMSB4X, AKT3, HSPA1L, PGD, CAVIN3, TOPBP1, PRKACB, E2F4, CCDC40, EMX2, ADCY3, SPIB, FABP7, CNR2, TRPM6, PRL, CORO1C, NANOG, SELP, MMP9,
VAV2, CAT, BMP7, XBP1, PRSS2, AKR1D1, DHX58, TLR2, XIAP, TNFSF9, TJP1, PLXND1, PAK1, PRKAR1A, KRT19, CYP26A1, HK2, RPS6KB1, PPM1D, POU2AF1, C4B, TCF21, EBF1, RAP1A, IRF7,
SMPD3, TNFSF13, ATM, NF2, SETD2, MAP2, HLA-E, SDC2, DDAH2, WDR62, PIM1, IL6, ATP2A2, CA9, RETREG3, AGTR1, PGF, P2RY12, AQP5, TIMP2, CASP9, SSB, IL2RG, CLEC7A, TAP2,
NF1, NR1H4, SYK, FAM3B, UGT2B17, MIR205, SRSF2, NR5A1, MAG, FLCN, TRA, EXO1, CDX2, IFITM3, CDK4, CCL7, NISCH, CXCL16, FPR1, CD79A, CREBBP, C1QBP, CD38, ADAM17, FCGR3B,
TNFRSF25, MUC1, FCER1A, NODAL, FMR1, NHLRC1, SNRNP35, GATA1, NUP210, ATP5IF1, IL2RA, STBMS1, NGF, LAMP2, KAT7, C4BPB, PIK3CD, JUP, HDAC9, LMNB1, GRIN1, ASF1A, BRIP1, RBM3, DEFB103B,
IRF4, ROS1, CCN1, MDM4, ADORA1, SERPINB5, MIR29C, SNAI2, CCL5, CYP2E1, MICU1, MYL2, TIMP1, IL22, LTF, IL9, SRY, CNTNAP4, DLK1, ASTL, CALR, TRPC3, RARRES2, ATXN2, EXT2,
AGR2, GUCY2C, WNT3A, PIBF1, COL15A1, MPDZ, ULBP3, NR1H3, ACSS2, POC1B, GSK3B, FOXL2, DEFB4A, ADAM33, SSTR5, STIM1, VAC14, RAD23A, SAMHD1, TGFBI, DHFR, ALDH1A1, WNT7B, PRKCA, SCARB1,
SLC22A5, ASXL1, SERPINF1, IRF1, CCND1, PDGFA, XIST, AZGP1, ARHGAP8, CDO1, DYNC2I2, OPTC, PDCD1LG2, DOCK2, STIL, FUT4, TPM2, TXNIP, EIF4E, AGT, GFAP, TLE5, ADD1, GPHN, CYSLTR2,
TFPI2, WNT1, CD40LG, AQP1, CANX, KITLG, CEACAM8, JAG2, GHRH, GRB2, USP22, TNFSF13B, PRSS56, ABL1, STK39, BCKDHA, ENTPD1, FTMT, MET, CCDC39, APOE, GP5, CDKN2A, PRKCD, ULBP2,
CD1A, CD274, GP9, CD24, MATN3, CCL24, MIR15A, HIP1, AIFM1, UBQLN1, U2AF1, SCNN1G, RBP4, ALOX5, UGT2B15, ZMYND10, H1-10, SOD3, TWIST2, FASLG, CR2, KIF20A, SLC34A3, TAPBP, RIPK1,
CXCL9, GIPC1, RHOH, IRF5, GOLM1, HAS2, HAVCR2, IDO2, PDK4, ENTPD5, CASP6, GATA3, CXCL17, HLA-A, MBD4, RETN, SEC14L2, GLS, CORO1A, HIVEP2, SLC6A4, HOXA10, ALAS2, NOX1, SERPINB2,
HOXB8, TLR9, HSP90B1, XRCC4, MIR2861, NFIB, KIR2DL2, CXCR1, PDIA3, MIR125A, MIR10A, PAFAH1B2, ESR1, AAGAB, AQP6, VAV1, KLK6, IL12RB2, DSG2, EIF3M, PTGES2, RPS24, S1PR2, SLC6A12, HP,
DYSF, SCN9A, STS, DPCD, BATF, CTBP1, RP2, SLC17A5, TNFRSF11A, VSX2, ABCA1, ERVW-2, COL1A1, GNRHR, WIF1, RELA, HSD3B1
